Compound: SLC26A4-IN-1
Species: Homo sapiens
Database: Probes & Drugs

Targets (5):
- KMT2A (lysine methyltransferase 2A): biochemical pActivity 4.55
- BLM (BLM RecQ like helicase): biochemical pActivity 4.4
- ATM (ATM serine/threonine kinase): biochemical pActivity 5.45
- SLC26A4 (solute carrier family 26 member 4): cellular pActivity 5.39
- MEN1 (menin 1): biochemical pActivity 4.55
